Organism: Drosophila melanogaster
Source: Gene Ontology annotations
Aspect: biological process
Evidence codes: IBA biological aspect of ancestor; IDA direct assay; IEA electronic annotation

Genes annotated directly (3):
- CG14971 (uncharacterized protein): involved in, IBA
- frc (fringe connection): involved in, IDA PMID:11533661
- meigo (medial glomeruli): involved in, IEA

Shown not to apply (2):
- Efr (ER GDP-fucose transporter): involved in, IDA PMID:19948734
- nac (neuronally altered carbohydrate): involved in, IDA PMID:16344471

GO term: UDP-glucose transmembrane transport
The process in which UDP-glucose is transported across a membrane.
Identifier: GO:0015786
Parent terms: is a pyrimidine nucleotide-sugar transmembrane transport
